Organism: Mus musculus
Source: Enrichr library MGI Mammalian Phenotype Level 4 2024
Set type: genes associated with a phenotype
Resource: http://www.informatics.jax.org/

Genes (166):
Maf, Bst2, Zbtb16, Kat6a, Pign, SIAH1, Dusp1, Glmp, Adrb2, Lhx2, Zfpm1, Chsy1, Meis2, Tmod3, Zfpm2, Epha3, Ada, Rbm10, Meis3, Xpa, Rps27l, Cdk13, Hif1an, Mtap, Cnot3,
Ssr1, Garem1, Jup, Tnn, Rb1, Cxcr2, Hacd3, Glb1, Casp8, Epo, Cdh11, Reg3a, Bsg, Kdm1a, Xbp1, Raf1, Fmo5, Tgfbr2, Ahr, Pank1, Etv6, Pax6, Cdh5, Nfe2l1, Gal3st1,
Oprl1, Runx2, Pdlim7, Fah, Wipi1, Rxra, Jarid2, Dnmt3b, Epor, Asic3, Sema6c, Dicer1, Pdcd7, Anks6, Mapk14, Rbbp4, Ptpn11, Ufl1, Myb, Wbp11, Bcs1l, Tbx3, Bcar1, Bmpr1b, ZNF236,
Cthrc1, Sinhcaf, Sugp1, Cbfb, Il9r, Phkg1, Ccdc134, Shank1, Hoxa4, Ccbe1, Dennd1a, Fubp1, Dagla, Lig1, Tph2, Pkdcc, Chchd2, Pbrm1, Rdh10, Jak2, Padi4, Ciapin1, Sox21, Grik5, Il17ra,
Ffar3, Kif9, Crbn, Cacna1c, Cln8, Adamts3, Ythdf3, Ncor1, Hgf, Met, Kras, Lhcgr, Pde5a, Plxna4, Muc5b, Fli1, Eloa, Snx27, Zrsr2, Mthfd2, Pof1b, Ncoa6, Ercc5, Ube2g1, Fgd5, Ubqln4,
Pfkm, TAAR8, Adgrl4, Prex1, Pou2f1, Spen, Slc20a1, Prox1, Rigi, Trim61, Akap13, C1qtnf2, Eif3e, Mycn, Duox2, Adar, Kcnn4, Nodal, Il9, Nup210, Ncoa3, Gpc1, Gata1, Arhgef2, Pdgfb,
Senp1, Cdk5rap3, Klf1, Sbf1, Socs3, Msi2, Ikbkb, Malrd1, Ybx1, Sowaha, Prl3d1, Cacna1i, Ccdc198, Id3, Brd1

Gene set: Small Liver MP:0000601
